Set: superficial stratum of VPrP
Species: Mus musculus
Database: Enrichr library Allen Brain Atlas
Set type: genes expressed above or below the brain average in a brain structure
Resource: http://www.brain-map.org/

Up-regulated or higher (301):
Gmeb1, Med31, Lamc2, Scube1, Kcnj4, Drd1, Grem2, Prkar2b, Carm1, Abhd16a, Pcif1, Tssk2, Lhfpl1, Arhgef7, Fgd2, Slc68a1, Ypel5, Nav1, Strc, Fbxo34, Pid1, Clip4, Pgbd1, Nsun5, St14,
Atoh8, Ak8, Gtf2h1, Adora2b, Aurkb, Mn1, Lsm14b, Alkbh2, Ust, Kcnip3, Dkkl1, Dolpp1, Nup43, Kif18a, Lrrk2, Lmo1, Pdzrn3, Saa1, Dhrs11, Cdc42se2, Npepl1, Irag2, Tox3, Igfn1, Fbxo8,
Nlk, Rrad, Fem1a, Serp2, Clec7a, Ivns1abp, Egr4, Os9, Zfp346, Tomm6, Slc35a4, Fam110c, Filip1, Rab3b, Klk9, Hmgcr, Glod5, Igf2bp2, Vangl2, Xrcc6, Kcnk2, Otud6a, Tiam1, Qtrt1, Fyb2,
Gprin3, Ikbkb, Spaca1, Extl3, Ppp4r1, Commd10, Tnfrsf8, Rprm, Evi2b, Smc1b, Rxrg, Efna1, Rsrc1, Podnl1, Ptpn6, C6ORF165, Actl6b, Tyrobp, Pex5, INS, Shpk, Zfp697, Lonrf3, SLC22A24, Cntn5,
Negr1, UGT2B10, Phf21b, Ppp1r2, Il12a, Sbsn, Dnajb11, Fbxl6, Flrt3, Adamts8, Ffar2, Has2, Cimap1d, Lrrc57, Nmt2, Tfec, Kctd11, Hip1, Cxcl16, MORC2, Tff3, Acvr2b, Ptn, CYP3A7, Pcsk9,
Zbed3, C12ORF66, Cnga1, Ascc2, Kng1, Col6a6, Samd4b, C10ORF90, Alkbh8, Polr2k, Ppm1l, Pgm2, Lingo2, Tbr1, Pde6b, Frzb, Plxnd1, Il1rl2, Otof, Snx8, Rragd, C5ORF52, Usp16, Prkcq, Mep1a,
Trps1, Vps4a, LOC102723545, Erc2, Garin2, Htr5a, Nanos2, Gbp7, Fjx1, Fastkd5, C12ORF71, Farp1, Trim50, Cd28, Robo2, Galk2, Ndst4, Dab2ip, Pdgfa, Cnga2, Neu2, Mical1, Nudt1, Sele, Gask1a,
Crtac1, Crispld2, Cmpk1, Nrtn, Slc9a9, Bnc1, Poc1a, Zfand5, Ccne1, Nr0b1, Gal3st3, Dhx40, Egln2, Endou, Actr2, Kcnk13, Psmc3, Slc60a1, Zfp830, Irgm1, Chmp1b, Scgb3a2, Fbxo45, Siglecg, Arid1b,
Ppp1r7, Fras1, Fam3c, Gipc1, Disc1, Rps6kb1, Ap2m1, Nvl, Ppfibp1, Lmo7, Rnpepl1, Anapc13, Sptlc1, Kcnh5, Bcl7c, Dock3, Elk3, Abca8b, Dab1, Zfp366, Tacr1, Pawr, Dhx34, Gsg1l, Zbtb22,
Cckbr, Ttc22, Pde7b, Fut2, Nab1, Speg, Tafa2, Cd19, Dhrs3, Ern2, Dkk2, Lipg, Klk5, Tmem35a, Fam163b, C11ORF97, Crhr2, Rbm6, Pnmt, Dda1, Vps16, Nme4, Rgs14, Cry2, Dusp4,
Fis1, Runx3, Rgs9, Plk5, Acy1, Slc25a22, Glb1l2, Plbd1, Rps6ka5, Npbwr1, Snx18, Lime1, Gadd45g, Epha10, Fbf1, Csrnp2, Epha3, Septin5, Rarb, Crtc2, Zfp410, Zhx1, Hsd17b14, Zfyve28, Ppp1r3c,
Wnt2, Hs3st1, Meig1, Efna2, Tmem120b, Tmtc1, Itgav, Slc22a1, Slc17a4, Pknox2, Txndc15, Zbtb48, Spata13, Rasgef1c, Arpp21, Spats1, Cdhr1, Ptprg, Gtf2h3, Zbtb34, Gpr88, Pde8b, Gadl1, Mas1, Pde4b,
Smpdl3b

Down-regulated or lower (300):
Aatk, Acadl, Ache, Acly, Adam30, Adamtsl1, Adcy4, Adgrv1, Adipor2, Adora3, Ahnak, Aicda, Aifm3, Ak4, Akap12, Aldoc, Ambn, Amigo2, Amy2b, Ankrd24, Ankrd55, Ano10, Anxa4, Anxa9, Arhgap12,
Arhgef10l, Atp11a, Atp13a4, Atp7a, Atp7b, Atp8b1, Bbx, Bcam, Bend6, C12ORF65, C16ORF13, C16ORF58, C1ORF228, C1ql2, C21ORF62, C2cd4a, C3ORF20, C9orf72, Calb2, Calcr, Capn2, Capns1, Casp9, Cat, Cbln4,
Ccdc120, Ccdc18, Ccdc61, Ccl17, Cd151, Cd55, Cd63, Cd83, Cfh, Clcn5, Clec14a, Cmtm8, Cnih3, Col15a1, Col4a5, Col4a6, Cp, Cpt1a, Cpxm1, Crebl2, Crygn, Crygs, Csf1, Gip, Ctif,
Ctrc, Cxcl5, Cxxc4, CYP2J2, CYP4F2, Ddx31, Ddx55, Dio1, Dlec1, Dsg3, Dtx1, Dydc2, Ebf2, Eci1, Edil3, Emb, Endog, Ephb3, Ephb6, Fabp12, Fam149a, Fam161a, Fam163a, Fam174a, Fancc,
Fbxl13, Fchsd2, Fgfr1, Fuz, Fzd6, Galm, Get1, Gfral, Ghr, Gjb6, Gkap1, Glra1, Glra2, Glrx5, Gngt1, Gnrhr, Gp2, Gpld1, Gpr22, Grb10, Gtf2a1, Gucy2c, Gulp1, Gys2, Higd1a,
Hjurp, Hjv, Hopx, Hsf4, Hspa13, Hycc2, Ifnk, Igdcc4, Il15ra, Iqsec1, Itga2, Itga8, Itgb3bp, Itih3, Itpr3, Jund, Kcnj8, Kctd8, Khdrbs2, Kif13a, Klf7, Kndc1, Kntc1, Krtdap, Laptm4a,
Lcn9, Lgals3bp, Lgi4, Lmf1, Lrrc3c, Lrrc8c, Lsamp, Mael, Manba, Ebf3, Marchf8, Mavs, Mc3r, Med21, Mettl15, Mkrn2, Mrps15, Msto1, Mthfd1, Mtm1, Mxra8, Nbas, Ndufa1, Nkain4, Nova1,
Nprl3, Nrbp1, Nrsn1, Nsmaf, Ntn4, Oat, Odf4, Or51e1, Or51s1, Orc3, P4hb, Pals1, Pals2, Pank2, Paqr8, Parva, Pdcl3, Phldb2, Pigt, Pilra, Pkd2l1, Pkn3, Pla2g12a, Pla2g7, Plcb4,
Plcd1, Pld5, Plg, Plxna1, Pnkd, Ppm1n, Prdx1, Prkra, Prlr, Prodh2, Prom2, Prrg4, Prss41, Pus7l, Tns1, Rac3, Rassf8, Rbl2, Ret, Rhof, Rimklb, Rassf4, Rnase9, Rnh1, Rps17,
Rtkn2, Rttn, Rwdd2a, Samd10, Scg3, Scnm1, Selenop, Sema3d, Sema4g, Serpinf1, Serpinh1, Sfxn5, Sgpp2, Slc15a4, Slc16a1, Slc18a2, Slc1a6, Slc1a7, Slc25a15, Slc25a34, Slc35f4, Slc4a9, Slc6a11, Sncg, Sntb1,
Sox17, Sparc, Spast, Spopl, Ssbp1, Steap2, Sun3, Svopl, Syt4, Syt8, Sytl3, Taf9b, Taok2, TAZ, Tbkbp1, Me1, Tead1, Them4, Thsd4, Tie1, Tjp3, Tm9sf4, Tmem239, Tmem41a, Tmem87b,
Tnfsf13b, Tpcn2, Tpra1, Trmu, Tsc22d3, Tspan6, Tspan8, Ttc38, Ttc4, Txnrd1, Ube2j1, Ube2u, Usp40, Usp42, Vat1l, Vma12, Vwf, Wnt2b, Wnt4, Zfp689, Zkscan17, ZNF566, ZNF726, Znrf4, Zpbp
